# regulation of Schwann cell migration (GO:1900147)

Organism: Mus musculus
Source: miEAA, GO Annotations indirect mature

microRNAs (1):
- mmu-miR-223-3p
